Pathway: FOXA1 transcription factor network
Species: Rattus norvegicus
Database: NCI-Nature Pathway Interaction Database, Enrichment Map gene sets
Note: members projected from human orthologs

Genes (40):
Nkx3-1 Sftpd Apob Tff1 Nr2f2 Foxa1 Cebpb Nrip1 Ins2 Ap1b1 Brca1 Gcg Ndufv3 Nfia Sp1 Dscam Ncoa3 Nfib Esr1 Serpina1 Vtn Scgb1a1 Foxa2 Cdkn1b Fos
C4bpb Crebbp Atp5pf Jun Shh Nfic Xbp1 Prdm15 Ar Pisd Sod1 Foxa3 Sftpa1 Pou2f1 Col18a1
